Darkness Tremor
Homo sapiens, DisGeNET, all sources

UMLS: C0234381
Class: Sign or Symptom

Score 0.3 or more (9):
- ACHE (acetylcholinesterase (Yt blood group))
- ADORA2A (adenosine A2a receptor)
- ADRB2 (adrenoceptor beta 2)
- ATP7A (ATPase copper transporting alpha)
- CHRM4 (cholinergic receptor muscarinic 4)
- CYP2D6 (cytochrome P450 family 2 subfamily D member 6 (gene/pseudogene))
- HTR1A (5-hydroxytryptamine receptor 1A)
- SCN8A (sodium voltage-gated channel alpha subunit 8)
- TRH (thyrotropin releasing hormone)
